Organism: Mus musculus
Source: Alliance of Genome Resources disease annotations
Evidence codes: IEA electronic annotation

Associated genes (1):
- Sag (S-antigen, retina and pineal gland (arrestin)): implicated via orthology, IEA based on SAG (Hsa)

Disease: retinitis pigmentosa 96
A retinitis pigmentosa characterized by difficulty with night vision and progressive visual field constriction beginning as early as the third decade of life, but most patients retain good visual acuity into the seventh decade that has material basis in heterozygous mutation in the SAG gene on chromosome 2q37.
Identifier: DOID:0061104
Synonyms: autosomal dominant retinitis pigmentosa 96; RP96
Parent terms: is a autosomal dominant disease; is a retinitis pigmentosa
